olfactory receptor binding
Mus musculus, Gene Ontology annotations

Binding to an olfactory receptor.

Identifier: GO:0031849
Parent terms: is a G protein-coupled receptor binding
Aspect: molecular function
Evidence codes: IBA biological aspect of ancestor; IEA electronic annotation; ISO sequence orthology

Genes annotated directly (5):
- Rtp2 (receptor transporter protein 2): enables, IBA; IEA; ISO
- Rtp3 (receptor transporter protein 3): enables, IBA
- Reep1 (receptor accessory protein 1): enables, IBA; ISO
- Rtp1 (receptor transporter protein 1): enables, IBA; IEA; ISO
- Rtp4 (receptor transporter protein 4): enables, IBA
